Organism: Macaca mulatta
Source: Gene Ontology annotations
Aspect: biological process
Evidence codes: IEA electronic annotation

Genes annotated directly (3):
- ERN1 (endoplasmic reticulum to nucleus signaling 1): involved in, IEA
- PIK3R1 (phosphoinositide-3-kinase regulatory subunit 1): involved in, IEA
- SHISA5 (shisa family member 5): involved in, IEA

Further genes annotated to more specific terms (4):
AGR2 ATF6 BOK TMEM33

GO term: positive regulation of endoplasmic reticulum unfolded protein response
Any process that activates or increases the frequency, rate or extent of endoplasmic reticulum unfolded protein response.
Identifier: GO:1900103
Synonyms: activation of ER unfolded protein response; activation of erUPR; positive regulation of ER unfolded protein response; positive regulation of erUPR; up regulation of endoplasmic reticulum unfolded protein response; up regulation of ER unfolded protein response
Parent terms: is a regulation of endoplasmic reticulum unfolded protein response; is a positive regulation of intracellular signal transduction; is a positive regulation of response to endoplasmic reticulum stress
Regulates: positively regulates endoplasmic reticulum unfolded protein response
Child terms with annotated genes: positive regulation of ATF6-mediated unfolded protein response (1); positive regulation of IRE1-mediated unfolded protein response (2); positive regulation of PERK-mediated unfolded protein response (3)
